Hematologic cancer
Homo sapiens, miEAA, MNDR precursor

microRNAs (527):
hsa-let-7a-1 hsa-let-7a-2 hsa-let-7a-3 hsa-let-7b hsa-let-7c hsa-let-7d hsa-let-7e hsa-let-7f-1 hsa-let-7f-2 hsa-let-7g hsa-let-7i hsa-mir-1-1 hsa-mir-1-2 hsa-mir-100 hsa-mir-101-1 hsa-mir-101-2 hsa-mir-103a-1 hsa-mir-103a-2 hsa-mir-103b-1 hsa-mir-103b-2 hsa-mir-105-1 hsa-mir-105-2 hsa-mir-106a hsa-mir-106b hsa-mir-107
hsa-mir-10a hsa-mir-10b hsa-mir-1179 hsa-mir-1181 hsa-mir-1183 hsa-mir-1202 hsa-mir-1207 hsa-mir-122 hsa-mir-1224 hsa-mir-1227 hsa-mir-1228 hsa-mir-1229 hsa-mir-1231 hsa-mir-1233-1 hsa-mir-1233-2 hsa-mir-1234 hsa-mir-124-1 hsa-mir-124-2 hsa-mir-124-3 hsa-mir-1245a hsa-mir-1245b hsa-mir-1246 hsa-mir-1249 hsa-mir-1256 hsa-mir-1258
hsa-mir-125a hsa-mir-125b-1 hsa-mir-125b-2 hsa-mir-126 hsa-mir-1260a hsa-mir-1266 hsa-mir-127 hsa-mir-1271 hsa-mir-1273c hsa-mir-1275 hsa-mir-128-1 hsa-mir-128-2 hsa-mir-1285-1 hsa-mir-1285-2 hsa-mir-1286 hsa-mir-129-1 hsa-mir-129-2 hsa-mir-1290 hsa-mir-1293 hsa-mir-1296 hsa-mir-1297 hsa-mir-1299 hsa-mir-1301 hsa-mir-1302-1 hsa-mir-1302-2
hsa-mir-1302-3 hsa-mir-1302-4 hsa-mir-1302-5 hsa-mir-1302-6 hsa-mir-1302-7 hsa-mir-1302-8 hsa-mir-1303 hsa-mir-1305 hsa-mir-130a hsa-mir-130b hsa-mir-132 hsa-mir-1322 hsa-mir-1323 hsa-mir-133a-1 hsa-mir-133a-2 hsa-mir-134 hsa-mir-135a-1 hsa-mir-135a-2 hsa-mir-135b hsa-mir-136 hsa-mir-137 hsa-mir-138-1 hsa-mir-138-2 hsa-mir-139 hsa-mir-140
hsa-mir-141 hsa-mir-142 hsa-mir-143 hsa-mir-144 hsa-mir-145 hsa-mir-1469 hsa-mir-146a hsa-mir-146b hsa-mir-1471 hsa-mir-147a hsa-mir-147b hsa-mir-148a hsa-mir-148b hsa-mir-149 hsa-mir-150 hsa-mir-151a hsa-mir-151b hsa-mir-152 hsa-mir-153-1 hsa-mir-153-2 hsa-mir-154 hsa-mir-15a hsa-mir-15b hsa-mir-16-1 hsa-mir-16-2
hsa-mir-17 hsa-mir-181a-1 hsa-mir-181a-2 hsa-mir-181b-1 hsa-mir-181b-2 hsa-mir-181c hsa-mir-181d hsa-mir-182 hsa-mir-1827 hsa-mir-183 hsa-mir-184 hsa-mir-185 hsa-mir-186 hsa-mir-187 hsa-mir-188 hsa-mir-18a hsa-mir-18b hsa-mir-1909 hsa-mir-190a hsa-mir-190b hsa-mir-191 hsa-mir-1915 hsa-mir-192 hsa-mir-193a hsa-mir-193b
hsa-mir-194-1 hsa-mir-194-2 hsa-mir-195 hsa-mir-196a-1 hsa-mir-196a-2 hsa-mir-196b hsa-mir-197 hsa-mir-198 hsa-mir-199a-1 hsa-mir-199a-2 hsa-mir-199b hsa-mir-19a hsa-mir-19b-1 hsa-mir-19b-2 hsa-mir-200a hsa-mir-200b hsa-mir-200c hsa-mir-202 hsa-mir-204 hsa-mir-205 hsa-mir-206 hsa-mir-208a hsa-mir-208b hsa-mir-20a hsa-mir-20b
hsa-mir-21 hsa-mir-210 hsa-mir-211 hsa-mir-2110 hsa-mir-212 hsa-mir-214 hsa-mir-215 hsa-mir-216a hsa-mir-216b hsa-mir-217 hsa-mir-218-1 hsa-mir-218-2 hsa-mir-22 hsa-mir-221 hsa-mir-222 hsa-mir-223 hsa-mir-224 hsa-mir-2355 hsa-mir-23a hsa-mir-23b hsa-mir-24-1 hsa-mir-24-2 hsa-mir-25 hsa-mir-26a-1 hsa-mir-26a-2
hsa-mir-26b hsa-mir-27a hsa-mir-27b hsa-mir-28 hsa-mir-2861 hsa-mir-296 hsa-mir-297 hsa-mir-298 hsa-mir-299 hsa-mir-29a hsa-mir-29b-1 hsa-mir-29b-2 hsa-mir-29c hsa-mir-300 hsa-mir-301a hsa-mir-301b hsa-mir-302a hsa-mir-302b hsa-mir-302c hsa-mir-302d hsa-mir-302e hsa-mir-302f hsa-mir-30a hsa-mir-30b hsa-mir-30c-1
hsa-mir-30c-2 hsa-mir-30d hsa-mir-30e hsa-mir-31 hsa-mir-3130-1 hsa-mir-3130-2 hsa-mir-3148 hsa-mir-3151 hsa-mir-3163 hsa-mir-3179-1 hsa-mir-3179-2 hsa-mir-3179-3 hsa-mir-3186 hsa-mir-3196 hsa-mir-32 hsa-mir-320a hsa-mir-320b-1 hsa-mir-320b-2 hsa-mir-320c-1 hsa-mir-320c-2 hsa-mir-320d-1 hsa-mir-320d-2 hsa-mir-320e hsa-mir-323a hsa-mir-323b
hsa-mir-324 hsa-mir-325 hsa-mir-326 hsa-mir-328 hsa-mir-329-1 hsa-mir-329-2 hsa-mir-330 hsa-mir-331 hsa-mir-335 hsa-mir-337 hsa-mir-338 hsa-mir-339 hsa-mir-33a hsa-mir-33b hsa-mir-340 hsa-mir-342 hsa-mir-345 hsa-mir-346 hsa-mir-34a hsa-mir-34b hsa-mir-34c hsa-mir-361 hsa-mir-362 hsa-mir-363 hsa-mir-365a
hsa-mir-365b hsa-mir-367 hsa-mir-369 hsa-mir-370 hsa-mir-371a hsa-mir-372 hsa-mir-373 hsa-mir-374a hsa-mir-374b hsa-mir-375 hsa-mir-376a-1 hsa-mir-376a-2 hsa-mir-376b hsa-mir-376c hsa-mir-377 hsa-mir-378a hsa-mir-378b hsa-mir-378c hsa-mir-378d-1 hsa-mir-378d-2 hsa-mir-378e hsa-mir-378f hsa-mir-378g hsa-mir-378h hsa-mir-378i
hsa-mir-379 hsa-mir-381 hsa-mir-382 hsa-mir-383 hsa-mir-384 hsa-mir-3940 hsa-mir-409 hsa-mir-410 hsa-mir-411 hsa-mir-421 hsa-mir-422a hsa-mir-423 hsa-mir-424 hsa-mir-425 hsa-mir-4257 hsa-mir-429 hsa-mir-4306 hsa-mir-431 hsa-mir-432 hsa-mir-433 hsa-mir-448 hsa-mir-449a hsa-mir-449b hsa-mir-449c hsa-mir-450a-1
hsa-mir-450a-2 hsa-mir-450b hsa-mir-451a hsa-mir-451b hsa-mir-452 hsa-mir-454 hsa-mir-455 hsa-mir-483 hsa-mir-484 hsa-mir-485 hsa-mir-487a hsa-mir-487b hsa-mir-488 hsa-mir-489 hsa-mir-490 hsa-mir-491 hsa-mir-492 hsa-mir-493 hsa-mir-494 hsa-mir-495 hsa-mir-497 hsa-mir-498 hsa-mir-499a hsa-mir-499b hsa-mir-500a
hsa-mir-500b hsa-mir-501 hsa-mir-502 hsa-mir-503 hsa-mir-504 hsa-mir-505 hsa-mir-506 hsa-mir-507 hsa-mir-508 hsa-mir-509-1 hsa-mir-509-2 hsa-mir-509-3 hsa-mir-510 hsa-mir-512-1 hsa-mir-512-2 hsa-mir-513a-1 hsa-mir-513a-2 hsa-mir-513b hsa-mir-513c hsa-mir-514a-1 hsa-mir-514a-2 hsa-mir-514a-3 hsa-mir-515-1 hsa-mir-515-2 hsa-mir-516a-1
hsa-mir-516a-2 hsa-mir-516b-1 hsa-mir-516b-2 hsa-mir-517a hsa-mir-517c hsa-mir-518a-1 hsa-mir-518a-2 hsa-mir-518b hsa-mir-518c hsa-mir-518e hsa-mir-518f hsa-mir-519a-1 hsa-mir-519a-2 hsa-mir-519b hsa-mir-519c hsa-mir-519d hsa-mir-519e hsa-mir-520a hsa-mir-520b hsa-mir-520c hsa-mir-520d hsa-mir-520e hsa-mir-520f hsa-mir-520g hsa-mir-520h
hsa-mir-521-1 hsa-mir-521-2 hsa-mir-522 hsa-mir-523 hsa-mir-524 hsa-mir-525 hsa-mir-526a-1 hsa-mir-526a-2 hsa-mir-526b hsa-mir-527 hsa-mir-532 hsa-mir-539 hsa-mir-542 hsa-mir-544a hsa-mir-544b hsa-mir-548a-1 hsa-mir-548a-2 hsa-mir-548a-3 hsa-mir-548b hsa-mir-548c hsa-mir-548d-1 hsa-mir-548d-2 hsa-mir-550a-1 hsa-mir-550a-2 hsa-mir-550a-3
hsa-mir-550b-1 hsa-mir-550b-2 hsa-mir-551a hsa-mir-552 hsa-mir-557 hsa-mir-561 hsa-mir-564 hsa-mir-567 hsa-mir-569 hsa-mir-570 hsa-mir-571 hsa-mir-572 hsa-mir-574 hsa-mir-575 hsa-mir-577 hsa-mir-583 hsa-mir-584 hsa-mir-590 hsa-mir-591 hsa-mir-592 hsa-mir-593 hsa-mir-595 hsa-mir-596 hsa-mir-598 hsa-mir-599
hsa-mir-601 hsa-mir-602 hsa-mir-603 hsa-mir-605 hsa-mir-608 hsa-mir-610 hsa-mir-612 hsa-mir-614 hsa-mir-615 hsa-mir-616 hsa-mir-617 hsa-mir-621 hsa-mir-622 hsa-mir-624 hsa-mir-625 hsa-mir-628 hsa-mir-629 hsa-mir-630 hsa-mir-632 hsa-mir-633 hsa-mir-636 hsa-mir-637 hsa-mir-638 hsa-mir-640 hsa-mir-642a
hsa-mir-642b hsa-mir-646 hsa-mir-647 hsa-mir-648 hsa-mir-650 hsa-mir-652 hsa-mir-655 hsa-mir-657 hsa-mir-658 hsa-mir-659 hsa-mir-660 hsa-mir-661 hsa-mir-663a hsa-mir-663b hsa-mir-668 hsa-mir-671 hsa-mir-675 hsa-mir-7-1 hsa-mir-7-2 hsa-mir-7-3 hsa-mir-708 hsa-mir-711 hsa-mir-718 hsa-mir-744 hsa-mir-758
hsa-mir-760 hsa-mir-765 hsa-mir-766 hsa-mir-767 hsa-mir-873 hsa-mir-874 hsa-mir-885 hsa-mir-9-1 hsa-mir-9-2 hsa-mir-9-3 hsa-mir-922 hsa-mir-92a-1 hsa-mir-92a-2 hsa-mir-92b hsa-mir-93 hsa-mir-933 hsa-mir-938 hsa-mir-941-1 hsa-mir-941-3 hsa-mir-941-4 hsa-mir-942 hsa-mir-944 hsa-mir-95 hsa-mir-96 hsa-mir-98
hsa-mir-99a hsa-mir-99b
